Organism: Mus musculus
Source: miEAA, GO Annotations indirect mature

microRNAs (53):
- mmu-let-7b-5p
- mmu-let-7e-5p
- mmu-miR-106a-5p
- mmu-miR-106b-5p
- mmu-miR-1188-5p
- mmu-miR-1192
- mmu-miR-125b-5p
- mmu-miR-130b-3p
- mmu-miR-132-3p
- mmu-miR-136-5p
- mmu-miR-142a-3p
- mmu-miR-146a-5p
- mmu-miR-149-5p
- mmu-miR-15a-5p
- mmu-miR-16-5p
- mmu-miR-17-5p
- mmu-miR-181a-5p
- mmu-miR-181b-5p
- mmu-miR-1903
- mmu-miR-1970
- mmu-miR-19a-3p
- mmu-miR-19b-3p
- mmu-miR-20a-5p
- mmu-miR-20b-5p
- mmu-miR-212-3p
- mmu-miR-214-3p
- mmu-miR-216a-5p
- mmu-miR-216b-5p
- mmu-miR-22-3p
- mmu-miR-223-3p
- mmu-miR-24-3p
- mmu-miR-26a-5p
- mmu-miR-27a-3p
- mmu-miR-27b-3p
- mmu-miR-290a-5p
- mmu-miR-292a-5p
- mmu-miR-296-3p
- mmu-miR-298-5p
- mmu-miR-29b-2-5p
- mmu-miR-301b-3p
- mmu-miR-30e-5p
- mmu-miR-324-3p
- mmu-miR-324-5p
- mmu-miR-327
- mmu-miR-351-5p
- mmu-miR-362-5p
- mmu-miR-495-3p
- mmu-miR-5101
- mmu-miR-599
- mmu-miR-669f-3p
- mmu-miR-761
- mmu-miR-7b-5p
- mmu-miR-93-5p

microRNA set: negative regulation of blood vessel endothelial cell migration (GO:0043537)
